Organism: Mus musculus
Source: TFLink, small- and large-scale evidence (part 4 of 4)

Targets, continued:
Gamt, Adar, Acaa2, Zw10, Zfp623, Slc1a7, Gm10644, Mfsd12, Slc6a3, AW554918, Slc39a11, Ctnna1, Lmbr1l, Cdk19, Cst12, Ss18, Septin4, Chrnb4, Acot4, B4galnt1, Mcu, Scaf11, Nsmce4a, Exph5, Ercc6l2,
Fry, Apoc1, Cenpi, Rela, Acss3, Mc1r, 3110070M22Rik, Cmss1, Oaz1, Zmynd10, Ankrd2, Fam110a, Csrp1, Washc5, Wsb1, Myh7b, Tbc1d12, Col6a3, B9d1, Or2y17, Alg2, A730049H05Rik, Dnajc14, Abcb1b, Gle1,
Safb, Itga2b, Ly6g6d, Kdm2b, Hpgds, Stxbp2, Ccdc92, Eif2s3x, Cdc45, Dpagt1, Hgd, Rgs17, Ccdc25, Arhgef2, Mcm2, Gm21149, Zfyve1, Mettl15, Lrch3, Gzma, Pus1, Wwtr1, Coq8b, H2-M9, Irf6,
Dennd6b, Ifrd2, Alg10, Cited4, Aimp2, Prpf18, Arv1, Uqcc3, Angel1, Cdk10, Mrtfb, Tlcd2, Rerg, Coro1b, Tacr1, Ube2g1, Slc30a9, Or6k6, Pgap2, Vps52, Slc22a23, 4930519G04Rik, Plpbp, Atl1, Rabgap1l,
Phlda3, Slc2a8, Tdrkh, Cd80, Gm10837, Asns, Ube2e2, Mbl2, Nova1, Cspg4b, Vps33b, Khnyn, Rpf2, Apoh, Map3k2, Trib2, Cnih4, Tbc1d19, Tm9sf4, Crmp1, Ibtk, Cuta, Spdya, Hsp90b1, Kif5c,
Ndufs5, Inhbb, Myo19, Cyp17a1, Pla2r1, Nherf2, Spef1, Dnah8, Pdp2, Pih1d2, Il6st, Nuf2, Gm5113, Ankrd28, Catip, Ctnnbip1, AI854703, Pbx3, Pitpna, Abhd10, Relt, Selenop, Otud7a, Zkscan8, Bcl2l1,
Cfap221, Atraid, Snx17, AA986860, Cpsf4, Epsti1, Ctf1, Slc39a2, Ninj2, Klc4, Tnfrsf8, Adam17, Acadsb, Zfyve21, Ceacam2, Rasa3, Prelid3b, Zfp61, Rimklb, Cd164l2, Rapgef2, Nrarp, Cutc, Lrp12, Akr1b10,
Sptbn1, Igsf3, Ctdnep1, Barhl2, Evpl, Irx4, 4930404H24Rik, Prpf40b, Tsc22d3, Mad1l1, Pasd1, Neurog1, Gtf2h2, Ctps2, Cryba2, Sdc3, Cep170, Ggps1, Fyco1, Kyat3, Tox2, Gm20547, Elp2, Ccdc127, Taf1,
Naa16, Zdhhc16, Sema4c, Krt20, Plbd1, Fnbp4, Gpr18, Farsb, Sbf2, Arhgap5, Prkar2b, Zfp638, Cep126, Sapcd1, Lzts2, Cited1, Copb1, Nudt14, Zfp65, Klhl35, Grm1, Gnl3, Krt73, Zfp36, Polb,
Ube2f, Cbln3, Reg3g, Svep1, Nos2, Mocs3, Dtwd2, Fbxo21, Eci2, Myo9b, Phc3, Ubap2l, Or5m10, Dcun1d2, Rgl3, Tango6, Unkl, Trpm3, Acp6, Pip4k2a, Plxnc1, Gulp1, Tti1, Ubd, Tspan32,
Btf3, Fam24a, Igkv12-46, Hhatl, Arhgef37, Pkn3, Zfp935, Sec31a, Pfdn4, Afdn, Cox6a1, Tbp, Frrs1, Kif3a, Ppp1r21, Pcdhb15, Arhgap6, Fubp3, Arl8b, Otud5, Psma6, Tubb4a, Kcnh2, Plekhf1, Ppox,
Vamp3, Limd2, Arfgap3, Ces1f, Ttll4, Ndfip2, Itga4, Lysmd2, Tfe3, Smap1, Lypla1, Sptlc3, Zfp110, Nbl1, Aco1, Fastk, Ciapin1, Tada2a, Flii, H2-T3, Fam228b, Ebag9, Itprid2, Mtfr1, Slc35g1,
Or2h15, Anxa7, Vps13b, Ptprz1, Tbc1d10b, Dnajb6, Yif1b, Gm10722, Pea15a, Upk3bl, Zmynd15, Homer1, Kbtbd3, Gm21974, Rnf103, Kyat1, Pate10, Usp22, Trip12, Tmem223, Nectin2, Nol4l, Crx, Cfap53, Rab3gap2,
Krtap31-2, Ttc28, Abca1, Ivd, Dennd3, Pgap3, Slc38a5, Slc10a6, Ache, Cdv3, Ugdh, Dnajb1, Tmem53, Ercc5, Nckipsd, Vamp4, Pdlim1, Luc7l, Fbxl20, Nfkbiz, Ccdc124, Utp14a, Mrps11, Acte1, Abhd13,
Homer3, Cflar, Nphp4, Usp2, Zscan12, Slc39a14, Actr1b, Gm17428, Cnga1, Ptpn5, Syt7, Cbx4, Cab39, Cnga4, Dram1, Pnpla8, Atxn7, Higd1a, Gm10642, Lefty1, Lta, Prkg2, Cacna1a, Plekhh1, Sarnp,
Mbd2, H2-Q10, Commd1, Sugp1, Gal3st1, Vangl1, Mt-Cyb, Spa17, Dnmt3a, Epdr1, Ubap1, Gm20479, Rgs19, Cpsf4l, Csmd2, Mlip, P2rx4, Exoc5, Nlgn1, Ighv1-80, Nfil3, Smim26, Iqch, Babam2, Serpind1,
Rgs9bp, Psmc6, Faf1, Supt16, Tns4, Tmem268, Zfp292, Scn8a, Slc1a4, Frmpd1, Frmd3, Fbln5, Cdk5rap3, Zfp687, Apc, Dnajc12, Prnd, Stk39, Rrs1, Tmsb4x, Stoml1, Kcnq5, Khk, Tfrc, Adgra3,
Man2b2, Ttc39d, Usp13, Spg21, Fga, Laptm5, Btaf1, Aff4, Rras2, Ahnak2, Uqcc6, Setd1a, Ifna4, Tmem258, Marchf5, Rfx5, Sec23ip, Hmgxb4, Perp, Mindy3, Nol9, Cdiptos, Timm10, Rgs12, Tsga8,
Nsun2, Cstdc6, Il7, Rab3gap1, Chchd5, Cyth2, Cnst, Cdk7, Adam22, Tead2, Klhdc8b, Rhno1, Pex19, Taf8, Immp1l, Gab1, Ltbp2, Rpain, Enah, Tnfaip3, Liph, Cul4b, Ecm1, Ube2o, Dnai1,
Rxra, Zfp696, Ints2, Faf2, Nod2, Boll, Cdc42ep5, Ing4, Pdcl, Cstf2t, Pdcd6ip, Aup1, Coxfa4, Ralbp1, Batf3, Mccc1, Synpo2l, Sord, Pum3, Elf2, Ggta1, Mmp9, Esrra, Mtarc1, Pes1,
Hvcn1, Slc25a17, Ccdc191, S1pr3, Slco1a4, Samd15, Hspa9, Stk36, Fam229b, Grep1, Elapor2, Aph1c, H2bc4, Herc2, Pef1, Emc10, Tbca, Yars2, Bcas3, Vps18, Zbtb14, Lgr4, Jam2, Lpin1, Arl15,
Erp44, Upf2, Fzr1, Igkv14-111, Rpl7a, Zrsr2-ps1, Zfp784, Serf1, Lmf2, Txnl4a, Smim10l1, Tmem208, Dipk2a, Grip2, Cfap52, Vpreb1b, Apol10b, Usp46, Cwc25, Zcchc24, Dzip1, Milr1, Taok3, Fkbp9, Sdccag8,
Fam161a, Mtif3, Abcb10, Dnpep, Hmgn1, Trim34a, Gm26992, Kbtbd7, Tsc22d2, Satb2, Gm10800, Grb2, Rbbp4, Rundc1, Med17, Hmga2, Zfp708, Lig3, Smdt1, Nr2f6, Ets2, Ece2, Nopchap1, Kif1c, Snx19,
Ces1a, Vdac2, Rsad2, Abca4, Srsf9, Ivl, Cdkn2d, Bub3, Arhgef10, Traip, Fhdc1, Akap8l, Cse1l, Ralgapa1, Chpt1, Tmem205, Bid, Lef1, Fntb, Rab29, Pex1, Fkbp6, Cip2a, Ctsc, Osgin2,
Myh8, Oas1c, Nphp1, Syp, Tspyl4, 2010315B03Rik, Fhl4, Gm9936, Tyms, Zfp1006, Trappc4, Raph1, A330017A19Rik, Tmem38b, Eef1akmt1, Acsl6, Cops3, Hccs, Ddx51, Sf3b6, Rnps1, Ubiad1, Synpr, Ptch2, Kmt5c,
Fam20c, Eif4ebp3, Tmem100, Hells, Klc2, Edc3, Katnb1, Cep57, Pik3r1, Nt5c, Fem1a, Edrf1, Mdga2, Cdc34, Cox19, Polr2d, Rap2a, Camk2n2, Ighv1-76, Nexn, Rpe65, Cbx7, Kcnh5, Nub1, Xpr1,
Tdrd6, Abcc5, Sox4, Agtrap, Erc2, Taok2, Sp9, Oas1d, Samd5, Ebf2, Spdl1, Gm6034, Mmp23, Bpifa6, Mmadhc, Prdm6, H2az2, Sh3bp2, Slc20a1, Iqgap3, Ctnnd2, Gucy1a2, Rimbp2, Myo5a, Nudt5,
6820408C15Rik, Sipa1l3, Rnf220, Lgals3, Ddr1, Pepd, Ccnh, Lrrc46, Dvl2, Npcd, Mmd, Bacc1, Cox20, Naf1, Ndufa7, Nudt21, Kif9, Cep120, C1qtnf12, Gpr160, Tada1, Suv39h2, Cog8, Rab11fip5, Zfp341,
Stam2, Stxbp6, Dtl, Zc3h13, Pcbp2, Kctd14, Exoc6, Prlr, Sgsh, Lmx1a, Fbxo3, Cdc42bpb, Kank4, Snx7, Rab5b, Serpina7, Tmem14c, Fam81a, Mrpl57, Slc68a2, Ciz1, Brap, Fblim1, Fahd2a, Zfp119a,
Ift57, Cyb5rl, Stap1, Eif4h, C730034F03Rik, Acin1, Dpysl4, Scnn1g, Tti2, Usp48, Mmgt1, Vps13d, Chtf8, Arx, Cetn2, Zim1, Zfp592, Cdk5, Gja4, Cfap58, Mfn2, Hspa5, Pias4, Pole, Fpr1,
Sra1, Rasa2, Stra6, Eaf1, Dynlt4, Fibin, Pnpt1, Exo5, Lipe, Tfap4, Dync2i1, Slc4a4, Pdgfc, Fkbp14, Mbd5, Rbfox1, Spag6, Zeb1, Ramacl, Scamp1, Gipc2, Ccdc87, Mre11a, Fbxl4, Pdzd8,
Iqsec1, Usp10, Lpl, Zrsr2, Gyg1, Abcc2, Zfp771, Tnpo1, Snrnp200, Ybx1, Trappc8, Cnot1, Polr3e, Lhx5, Cdk4, Zyx, Spink14, S100a16, Tsga10ip, Pin4, Cep85l, Prps1l3, Zfp846, Emx2, U2af1l4,
Anp32b, Ldha, Vps45, Btbd19, Tmem191, Nt5c3, Rad51ap1, Sfxn1, Tsr3, Ralgapa2, Agk, Lrrc47, Wnt16, Isg20l2, Spaca6, Ppfia1, Slc17a2, Rbm15, Speg, Stx17, Swi5, H2ac18, Rictor, Wrap73, Eif4e2,
Slc6a19, Ankrd53, Traf4, Clasp2, Psma1, Zfp653, Ech1, Ptk6, Gm2381, Fbxl9, Atp9b, Zfp709, Gm2a, Adcy2, Tmem101, Mogat1, C2cd5, Ddx49, Dkc1, Larp4, Cxcr5, Zfp146, Tbc1d17, Nrxn2, Spata2,
Fam110d, Spmip7, Psmd14, Chrnb2, Nudt8, Pmpca, Ggnbp2, Ric8b, Bnip5, Lrriq3, Ccn2, Zfp369, Aqr, Nfic, Nfatc3, Gstt1, Hsph1, Larp1, Prkar1a, Rps25, Tle1, Ift25, Sema4b, Adprm, Nckap1l,
Slc68a1, Slamf8, Arpc1b, Parp8, Hbegf, Phf10, Dhdds, Snx21, Btbd7, Rmi1, Paip2b, Sulf1, Zfp777, Pyroxd1, Ush1c, Erap1, Ror1, Ndc1, Capsl, Bcas2, Exoc2, Slc25a36, Fam47e, Wdr18, Lamtor3,
Or5h18, Helq, Glipr1l1, H1f2, Krr1, Arf5, Dcaf12, Lag3, Dync2li1, Traj7, Eid2b, Zer1, Tent4b, Eif3d, Tent4a, Cldn3, Septin11, Unc5cl, Fundc2b, Tmco4, Rhpn2, Map2k6, Rhbdd2, Polr2k, Pth2r,
Zfp398, Dnaja3, Slc25a23, Gemin7, Zfp646, B930094E09Rik, Slc66a1, Rplp2, Magi1, Nmnat2, Gbe1, Kdm5c, Hsd17b11, Eef1akmt4, Ambn, Amigo2, Bcl7b, Topbp1, Tspan4, Mdh1b, Ccnl1, Mybphl, Irak2, Lipn, Yipf6,
Skor1, Actr10, Uros, Traf1, Socs4, Ndufaf3, Exd1, H2bc21, Mecp2, Kctd1, Dhrs2, Cdkn2aip, Trmt6, Hoxa4, Taf5l, Cep131, Ccdc71l, Denr, Dcun1d5, Glt8d1, Timm17b, Lman1, Laptm4a, Orai3, Ier5l,
2810408A11Rik, Zfp457, Gli2, Rgs8, Nop16, Atg2a, Oma1, Hmbox1, Piezo2, Mospd1, Atp9a, Hsd17b12, Plxna2, Nt5c2, Col8a1, Phb2, Arl5b, Trdmt1, Atp2b4, Gpr162, Rspo1, Atp2b2, Vipas39, Lama3, Hscb,
B3gnt2, Osgepl1, Slc39a8, Slco2a1, Dars2, Stpg1, Glrx3, Ubl7, Cd84, Adora1, Phtf2, Pkp3, Zfp563, Timm8b, Klhl18, Jagn1, Fus, Prkag2, Dnajc25, Gm9925, Tlk1, Hapln4, Arhgap28, Ppm1l, Pramel12,
Ighj4, Adam19, Spata31d1e, Ccdc169, Pde6b, Psat1, Mki67, Zbtb49, Ap3m2, Cd47, Fiz1, Rhcg, Derl2, Gm5142, Lacc1, Nfx1, Tdg, Itk, Slc13a1, Adamts2, Klf9, Szrd1, Zcwpw1, Cpeb1, Pex16,
Fam161b, Rpl11, Uchl3, Crlf3, Lamtor5, Zbtb24, Prepl, Hsh2d, Ccdc157, Tmprss11g, Pik3c3, Ubn2, Rnf123, Gmpr2, Slc7a3, Map4, Wasf2, Cdh9, Casp8, Gm5431, Hmcn2, Dio3, Pop4, Adgrl2, Arsb,
Spcs2, Elp3, Atp6v1g2, Ascc3, Ch25h, Tcf4, Fam168a, Jak1, Ifit1, Hdhd5, Eddm13, Yars1, Klf5, Or5p80, Clk1, Tbc1d16, Traj38, Ggt7, Katnal2, Bbof1, Cdr2, Ctsa, Ffar2, Nhlrc1, Neurod1,
Foxk1, Fam187b, Nop14, Samtor, Gpank1, Mtf1, Wdr44, Trim8, Mrpl44, Fezf2, Plod3, Adap1, Tmed2, Zfpm1, Dapk1, Prss45, Fndc11, Serp1, Hars2, Sox30, Cnot12, Chmp7, Tsacc, Cttnbp2nl, Tgm3,
Zfp326, Parva, Sprr2i, Rab7, Cyp2c38, Srpk1, Ints6, Poglut2, Psd2, Smc4, Jdp2, Mrpl19, Anapc13, App, Stard10, Reck, Samd4, Inip, Cd46, Stom, Plcxd2, Hoxb6, Nfix, Adam39, Foxh1,
Ubr5, Snrnp27, Phf3, Celf2, Ap2m1, Myef2, Igkv2-109, Dmac1, Rnf217, Arhgef6, Exosc9, Atxn10, E2f1, Gm9945, Mmp17, Kcmf1, Gltp, Ggt1, Abhd12, Anxa11, Atp8a2, Jpt1, Tmem109, Ocln, N4bp2,
Sec61bl, Arf2, Brip1, Rpl38, Tulp4, Mau2, Armcx2, Shroom2, Gm4847, 9930022D16Rik, Uqcrc1, Strap, Mc5r, Gxylt2, Emx1, Gm37988, Zfand5, Hsdl1, Mrps25, Ccnt1, Prelid3a, Psmb6, Gm42957, Ighv6-7, Pdia6,
Rida, Mrs2, Tmco6, Gpi1, Pip4p1, Gtpbp6, C2cd2, Nlk, Lcp1, Malsu1, Smbd1, Mstn, Ano2, Sult1b1, Cox11, Rpl18, Gopc, Mttp, Il18bp, Rgs9, Cnpy1, Osbp2, Lrrc14, Hdac6, Dipk1c,
Dnajc6, Slc7a5, Elk4, Pcare, 3300002I08Rik, Gdf9, Atp6v1e1, Col16a1, Fscn1, Ripor1, Myh9, Snph, Flcn, Cux1, Asb7, Tbk1, Tbx20, Mplkip, Slc23a2, Qng1, Nmral1, Traj26, Eloc, Wfdc1, Tbc1d1,
Gtf2b, Man1a2, Acot2, Snai2, Prss29, Nin, Gpa33, Mdc1, Pald1, Tpra1, Haus7, Plaat1, Tsen54, Cyp3a25, H2ac22, Spaca7b, Rgl1, Fads6, Tas2r13, Kntc1, Iba57, Strn, Foxf2, Tmem126b, Brf1,
Irag2, Zc3h8, Pgd, Slc25a4, Cenph, Slc22a7, Eloa, Dnajc24, Kifc5b, Dok4, Gm28042, Nrbf2, Ep400, Ankrd50, Morn2, Gdi1, P4ha1, Or52ac1, Efna3, Pstpip1, Papolg, Maf, Ifi30, Smoc1, Rce1,
Bend3, Stam, Uqcrfs1, Wdr37, Ltk, Slc71a2, Auts2, Nop58, Top1, Ldlrap1, Rep15, Vti1a, Ormdl2, Ppat, Naa20, Slc12a4, Cenpx, Steap1, Hcn3, Kctd18, Lsm1, Zmiz2, Vmn1r200, Glra3, Dsel,
Spata17, Wrap53, Vkorc1, Plac1, Slc4a3, Tpbg, Mcm8, Armc1, Acacb, Ginm1, Wwc2, Hspa14, Ndufaf1, Capza1b, Necab3, Rap1b, Tnfaip8l1, Trp53inp1, Phlpp1, Masp1, Klrb1b, Zfp235, Gtf2a2, Slc22a3, Acsbg2,
Cdkn1b, Itga9, Cox10, Gm29427, Sumf1, Abcc9, Hps3, Kel, Tex12, Cdca8, Nbr1, Vdr, Sepsecs, Astn1, Endov, Rock1, Orc5, Iglj3p, Efl1, Dhrs1, Fam162a, Erp29, Stag2, Vopp1, Ankrd37,
Usp28, Slc9a2, Tceanc, Sh3rf2, Gdap1l1, Cables1, Kcng1, Rsl1d1, Lifr, Wapl, Rln1, Cox7a2l, Sfmbt1, Selenos, Ftmt, Kdelr1, Ano10, Zfp207, Ccdc88b, Tceal7, Dhx35, Mbtps1, Zfp882, Hes3, Pkn2,
Mrpl13, Lsmem1, Zwilch, Nipal1, Rhobtb3, Egln1, Soat2, St6galnac3, Gm3468, Gm21738, Chkb, Bard1, Ncoa6, Tsg101, Slc1a3, Ncapd2, Rassf4, Pmel, Spmip8, Slc28a2, Rnf111, Tmeff2, Fkbp4, Pus7l, Cep76,
Zbtb8os, Plekha7, Jade1, Nprl2, Atp2c1, Psmd8, Gemin6, Atp6v1a, Dock10, Dclk2, Rxrb, Vegfc, Nat8f1, Tmem59, Psmd12, 4933409G03Rik, Castor2, Chrm1, Coq4, Misp3, Zfp458, Stx7, Fpgt, Slf1, Elmo1,
Kcnc4, Clptm1l, Zfp759, Dapk2, Capzb, Abl2, Txn2, Brd3, Ythdc2, Dctpp1, Ankfn1, Dusp3, Tspan8, Slc6a16, Ncaph2, Pik3ca, Zfp354b, Rab13, Rph3al, Fam50b, Ucp2, Cdk8, Aplp2, Praf2, 4930544D05Rik,
Tmed8, Rasgrp3, Stard3nl, Stk32c, Wdr13, Mroh5, Mnmip1, Tut4, Pcgf5, Llgl2, Hdhd3, P3r3urf, Wasl, Msantd3, Nup42, Tomm40, Gm17349, Ddhd2, AA474408, Gprin3, Chd1, Sppl2a, Vmn1r223, Rnf185, Rnf6,
Pola2, Dlg4, Kif11, Txndc17, Zbtb17, Sdhb, Pcyt1b, Timp4, Ids, Serpinb9c, Thap2, Lgalslb, Adh6b, Kif16b, Meaf6, Nrxn1, Zfp74, Ddx11, Pcyox1l, Cplx4, Sde2, Slc19a1, Stil, Gm973, Rap1gap,
8030441M13Rik, Tmigd3, Grn, Slc66a3, Fbxo22, Med31, Itpr3, Sox13, Shoc2, Smarcd2, Enpp1, Paf1, Fbrsl1, Tmem161a, Rarg, Lrig2, Capn8, Ptcd2, Ing3, Ncoa7, H2-M5, Slc37a2, Ly6g, Zfp990, Ehd2,
Rps29, Casq1, Elp1, Map3k10, Cldn34c1, Slc26a3, Scarb2, Hip1r, Mboat2, Baiap2l1, Recql5, Egln3, Ak3, Sis, Fosl2, Apobec3, Fign, Mtnd6, Git2, Clec2i, Tesk2, Or14j6, Bicc1, Ccar1, Ms4a6d,
Cdk2ap2, Chchd6, Ghr, Mtmr9, Rbm19, Birc2, Cfap298, Ppp4r3c1, Alkbh5, Zfp182, Gsc2, Rhox12, Pih1d1, St8sia4, Pygb, Enho, Cyp2c55, Mpg, Kdr, Lars2, Calr, Icam2, Rpl3, Acat2, Ankrd33b,
Irag1, Srrd, R3hdm4, Bcl10, Zfp101, Gdpgp1, Pomgnt2, Srd5a2, Mcm4, Slc30a3, Mansc1, Evi2b, Nfs1, Slc23a4, Fmr1, Dhx9, Cdin1, Mthfd2l, Iqgap1, Pfkp, Rell1, Stap2, Tm2d1, Xrn1, Rbm27,
Tas1r1, Plekhg3, Or9i14, Zfp790, Galr2, Marchf1, Slc15a5, Cfap61, Dock11, Haus2, Tap1, Ivns1abp, Smc1a, Snhg16, Syne4, Mepce, Otop1, Gimap5, Rps6ka3, Rgl2, Lsm3, Kif13a, Taar7e, Svil, Gfod1,
Bclaf1, Tex54, Exoc6b, Gng7, Dbi, Ighmbp2, Rps21, Kat14, Mpp2, Oacyl, Zfand4, Scap, Cab39l, Gm10762, Plekhj1, Tcf24, Rbm22, Mtnd4l, Gnpda1, Smg5, Ehmt1, Atp5pb, Map4k3, Hoxc9, Ssrp1,
Prkab1, Smc3, Polr2i, Kmt2b, Popdc3, Zfp236, Slc38a1, Efnb1, Tmem179b, Gm20683, Vcf1, Thoc6, Pkd2l2, Dlg5, Slc15a4, Lgr6, Nup54, Coxfa4l2, Zbtb9, Nefm, Mns1, Actg1, Morf4l2, Trmt44, Ap3b1,
Garre1, 4930558K02Rik, Rp1l1, Rbm42, Ccdc68, Sh3tc1, Fbxl15, Plrg1, Grin1, Ndufv1, Adam29, Eps15l1, Ankrd27, Crygd, Abhd18, Rer1, Napa, Efna5, Zfp68, Gcsh, Nit2, Gkap1, Aprt, Uri1, Stkld1,
Thbs3, Cpa6, Iapp, Cwc22, Morn5, Ncoa1, Hoxd3, Negr1, Rnpep, Desi1, Scaf8, Dnah6, Trp53, Ppib, Wbp4, Sirt3, Vmn1r88, Slc33a2, Nedd1, Cldn24, Prg3, H2-D1, Pkp4, 2610008E11Rik, Gpx1,
Glyr1, Slc35f2, Cybb, Hexa, Srebf1, Rhoa, Gstm7, Rnd1, Spring1, C3, Cep89, Emc2, Pcdha9, Prss59, Nufip2, Mblac1, Pmm1, Mylk3, Pgm1, Cldn7, Hey2, Abat, Tbrg4, Exosc8, Taf1c,
Lpin3, Rps26, Celf3, Fsip1, Sema6a, Uba52, Pgam1, N4bp2l1, Zkscan5, Ap3b2, Zbtb7a, Dap3, Or1e22, Tomm40l, Abcd2, Hnrnpc, Ccdc57, Ugp2, Bckdhb, Nfkbil1, Edf1, Psmg2, Larp4b, Zfand2a, Jmjd6,
Zfp612, Cdh18, Cox6c, Fmo2, Cndp2, Gria3, Tpcn2, Spcs3, Gpd2, Prelid2, Cit, Poc1a, Gab3, Ect2, Gca, Scn1a, Ahcyl1, H2ac7, Lyrm9, 4933406P04Rik, Pofut1, Steap2, Fbxw9, Nrg4, Nup35,
Ca8, Riok1, Klf11, Mrpl43, Cabp1, Ang2, Usp44, Pde4c, Wnt8b, Abcf3, Gatad1, Thrb, Csnk2a1, Or5p56, Gadd45g, Rpe, Sox11, Prr3, Rab11a, Lypd6, Rnf135, D430019H16Rik, Pgm5, Tmem63a, Ltbr,
Rhbdf2, Med28, Megf6, Tsr1, Selenot, Mctp2, Kcnj12, Polr2h, Phax, Foxo4, S100a1, Tigd2, Rbl1, Rhot2, Zfp367, Vmn1r31, Sp1, Slc8a2, Abracl, Larp1b, Snx24, Cyb561d2, Csnk1d, Fam174a, Exd2,
Sh3glb2, Clec16a, St18, Mpc1, Pbld2, Smarce1, Elmod3, Usp54, Tstd2, Snrpb, Nol4, Caml, Mrpl30, Rcor1, Hdac7, Fcho1, Dipk1a, Tomm7, Spc25, Dlst, Casq2, Traj37, Tbc1d4, Agbl3, Clns1a,
Map2k7, Wdr45b, Pmpcb, Rasa4, Zbtb44, Pusl1, Ephb1, Fam169a, Tysnd1, Shisa9, Psg25, Ctsll3, Amd1, Hdac4, Dcaf5, Kcnn4, Hnrnpa2b1, Tmem169, Lrfn1, Dpp7, Hras, Cd2ap, 2510039O18Rik, Sfrp1, Lhcgr,
Tmem230, Akt1s1, Wdr47, 8030423J24Rik, Cyb5r1, Fbxo36, Emc1, Ccl25, Smg9, Gabarap, Dnm1, Gm20431, Lats1, Fbxo5, Rpp30, Arhgap11a, Ly75, Asap3, Carf, Ccdc77, Asxl2, Cfh, Atl2, Cysltr2, Dok2,
Plekha1, Hook3, Kctd13, Epha7, Ccdc146, Vegfa, Rabl3, Pik3r5, Dram2, Tha1, 2410002F23Rik, Myct1, Disc1, Fam234a, Paqr3, Ikbkb, Arhgap15, St7l, P3h3, Gde1, Smim24, Epm2aip1, Rere, Col26a1, Mtdh,
Bbx, Rnf13, Tbl1x, Macrod2, Map3k12, Spcs1, Mrpl53, S100a3, Sox1, Xaf1, Nfrkb, Zfp652, Lmo4, Zmat3, Trpm7, Aars1, Noc4l, Or5b97, Map3k1, Drc10, Yaf2, Tm9sf2, Hist1h2ap, Six5, Wdr86,
Osbp, Nle1, Golph3, Pde1a, Amz1, Mlx, Cfap184, Cfl2, Nlrp4b, Mrpl35, Kbtbd6, Ifit2, St6galnac6, Zfp810, Avl9, Elovl7, Fastkd1, Usf1, Hmgb3, Copg1, Plod2, Ptprd, Optn, Tecpr2, Fancc,
Nkd1, Ube2b, P2rx6, Acsbg3, Lyrm2, Me2, Cdk5rap1, Gm9996, Usp24, Lmo1, Plxnd1, Ube2t, Xylb, Tomm70a, Xxylt1, Rassf2, Grik5, Prss16, Eva1b, C1d, Snrpc, Kcnab3, Tmem117, Arhgap27, Dyrk3,
Eif1ad, Ppie, Defb9, Pagr1a, Gabpa, Txndc9, Mtnap1, Gen1, Atp5mj, Poln, C030005K15Rik, Cln8, Mcc, Niban2, Serpina10, Ppp1r1a, Pcolce, Hpgd, Rhot1, Clp1, Prpf38b, Ttc17, Dnajc7, H1f1, Man1b1,
Wdr73, Unc119b, Ighv5-4, Strbp, Fbxw19, Ralgds, Slc5a3, Ark2n, Bmf, Spin4, Acsl3, Porcn, Kbtbd2, Cercam, Fezf1, Nelfb, Oca2, BC034090, Alkbh1, Itpk1, Tspan33, Zbtb35, Gins4, Atp5f1d, Dele1,
Usp8, P2rx3, Msn, Ndufb7, Ifih1, Ccdc78, Dnaaf19, Lsp1, Nppb, Pwp1, Tmem91, Kirrel1, Kcnc1, Chchd4, Rnf182, Ypel3, Chd2, Mmp12, Tmem167, Zfp467, Melk, Ahsa1, Zbtb1, Cbln1, Bank1,
Kdm5a, Vps9d1, Lsm14a, Zfp518a, Sh3bp5l, Bzw2, Spata22, Dnal4, Dusp22, Ufl1, Gnal, Usf2, R3hcc1, Ube2j1, Rassf10, Txnl1, Tlx3, Mmel1, Armc9, Mtrex, Cish, Cnbd1, Mon2, Ctdp1, Ndufb6,
Gosr1, Syne3, Actrt3, Prr5l, Rangrf, Lrrc23, Sass6, Mcur1, Osbpl8, Osm, C1qtnf7, Mcts2, Krtap24-1, Rspo3, Hirip3, Blvrb, Niban3, Sgca, Naa60, Camk2a, Usp47, Adamts1, Dapk3, Ier5, Poldip2,
Il1f9, Iglv3, Gabrr3, Mocs2, Septin1, Rgs6, Kdm5b, Eif3k, Pde8a, Zmat4, Ifnar2, Dock2, Ccn1, Tbx3, Ulbp1, Aagab, Plk1, Cep68, Plscr1, Inpp4b, Gnpnat1, Sema3a, Sh3rf3, Smcp, Rps6,
Ptprs, Mfap1a, Zfp963, Arl14, Syt5, Serinc4, Eif3a, Narf, A930002H24Rik, Dcun1d4, Ubqlnl, Ubp1, Sbf1, Hook2, Ppp1r15a, Rpl7, Clic1, Itga7, Hnf1b, Synpo, Lcmt1, Pigm, Susd6, Hinfp, Sh3bp1,
Gzmk, Lrrc1, Srek1ip1, Scgb1b3, Dusp15, Zfp819, Kansl1, Hmbs, Defb47, Gpatch2l, Actr5, Rusc2, Gjb1, Zfp672, Wdfy4, Hand1, Cimap2, Vgll4, Specc1l, 1700003F12Rik, Cox4i2, Golga7, Cnot10, Borcs6, Dnaja2,
Il15, Kif14, Slc36a3, Serinc1, Med29, Ralgps2, Gpr3, Apol7a, Asnsd1, Glcci1, Ift80, Slc22a5, Zbtb18, Sec61a2, Saraf, Yeats4, Impg1, Slc3a1, Ptpre, Spr, Mterf4, Vps26c, Ecsit, Zfp974, Zfp942,
Csnk1e, Srp14, Lrrc49, Gstm1, Psmc2, Gemin4, Slc18a3, Cbx5, Atp6v0d2, Psma4, Mpp7, Cenpp, Cebpg, Ptpn11, Mia, Nlrp2, Dock4, Kifbp, Sos1, Catsperg2, Fbxo16, Cryl1, Ttc12, Plbd2, Rab12,
Nkx2-5, Ppfia3, Gphr, Ascc1, Prr16, Il1rn, Kbtbd4, Depdc1b, Akirin2, Ntmt1, Cntrob, Slc4a2, Zfp1, Tmem216, Klf3, Tmem183a, Coq6, Tmem231, Noazfp, Eci3, Sult6b1, Rexo4, Clic6, Lactb, Hdac9,
Drosha, Zfp821, Flvcr2, Klhdc3, Rpl36, Fam216b, Lmnb1, Mrpl37, Fan1, Ankmy2, Rab2a, Abra, Sycp2, Meak7, Nme7, Bscl2, Als2cl, Cstad, Zeb2, Zfp157, Wtap, Rdh1, Tbx19, Pik3r3, Atp13a4,
Rexo2, Ankrd24, Atxn7l3, Plp2, Wdr90, Vps51, Pigc, Azi2, Slc5a9, Tlcd3a, Rabgap1, Rnaseh2a, Cyp46a1, Vmn2r124, Scube3, Get1, Zfyve26, Slc25a30, Hps1, Tmem178, Phf13, Cxcl10, Crot, Emsy, Cnrip1,
Mkrn1, Pax6, Unc45b, Acbd5, Ndufb5, Ddx18, Bltp3a, Mylpf, Rchy1, Gm14190, Zfyve16, Ddx1, Gnb5, Rab19, Arhgap17, Apbb1, Trim37, Gm49342, Mrm1, Col6a6, Thoc7, Igkv6-15, Cisd2, Haus3, Nit1,
Vsir, Gadd45a, Clnk, Tchp, Pde4d, Prorp, Klf17, Atg9a, Dffb, Hnrnph1, Inpp5a, Tssc4, Epha1, Sav1, Lamtor1, Polq, Gcc2, Tcaf3, Ccdc90b, Cnep1r1, Farp1, Ptk2, Tsc22d1, Unc13b, Map4k4,
Tmem259, Dlx4, Exoc7, Ica1l, Tagln3, Stc1, Ifit3b, Ctsd, Zfp142, Csnk1a1, Ceacam11, Tmie, Leng8, Pus10, Rhoh, Rbfox3, Cryba4, Ube2z, Cipc, Pnpla7, Spic, Lipg, Ppp1cb, Sil1, Selenok,
Pabir2, Myo18b, Pcnt, Med8, Rnf166, Tnrc6c, Rbsn, Or2f1, Glt8d2, Slc52a2, Alg12, Napepld, Dido1, Marveld1, Ube2q1, Irf3, Fat4, Rad51c, Foxred2, Ttc27, Gspt1, Celsr2, Atosb, Aim2, Emid1,
Mael, Pimreg, Ankle2, Napb, Igkv8-21, Tgif2, Pemt, Mapkapk3, Rpl31, Sowahb, Ryr3, Dclre1c, Klhl13, Kansl1l, Hace1, Yif1a, Ikbke, Ppa1, Rarres2, Glt28d2, Plk4, Ruvbl2, Ppig, Setx, Prpf6,
Crtc1, Gm11437, Tjap1, Dis3l2, Akap13, 4930524J08Rik, Myt1, Mep1b, Pdia4, Tab2, Hoxb7, Pde8b, Tstd3, Or5ac25, Slc16a1, Pacsin3, Ubb, Elovl2, Furin, Prrg2, Bccip, 4930444P10Rik, Rarb, Rhobtb1, Maf1,
Il2rg, Spmap2, Vmn2r22, Naa12, Ints1, Spaca1, Gnas, Ipo5, Rsu1, Ppp2r5c, Vrk1, Nr5a1, Polr3k, Amz2, 4930407I10Rik, Itsn2, Mrps34, Ptpn12, Bola2, Rbm33, Mtarc2, Smad4, Abtb1, Zfp691, Mybl2,
Lins1, Dynll2, Ifi35, Fn1, Tjp1, Ttc3, Pigx, Il1r2, Slc16a11, Adap2, Armcx6, Ptpn23, Ndrg4, Wiz, Adam15, Paip2, Spats2, Alg5, Phc2, Prr15, Mthfr, Chaf1b, Zfp871, Eif1, Cpsf6,
Wwp1, Vmn1r87, Psma2, Carns1, Gm10941, Lhfpl6, Efna2, Dct, Fkbp3, Rbm46, Ppp1r14b, Map3k4, B430305J03Rik, Coq10b, Lnx2, Smim35, Relb, Fgfr3, Skic3, Gm42688, Zfp949, Mak16, Zfp36l1, Zup1, Lrrc3c,
Set, Cnga3, H2-T24, Ramp1, Sp140, Eya4, Spag17, Entpd6, Exosc10, Phyhd1, Sapcd2, Gtf2h1, Prlh, Atp6v0a1, Dnai2, Klhl17, Yes1, Kiaa0895, Kmo, Tube1, Nfatc2, 2210418O10Rik, Bbs9, Lin54, Pbx1,
Prrc1, Ift88, Shld2, Dpp8, Eps8, Syngr4, Ess2, Rab15, Lsm11, Creb3, Cacul1, Lysmd3, Nt5c3b, Tirap, Chd3, Rasgrp2, Ntng2, Zcchc7, Defb1, Ssr3, Ccnj, Snai1, Dkk4, Fam151a, Mknk2,
Psme3ip1, Ccdc7b, Wdr53, Cyp39a1, Asxl1, Syk, Cavin4, Or51a42, Lin9, Frmpd4, Mfsd2a, Kcnma1, Mzt2, Map3k9, Mt4, Stra8, Ano6, Gsx1, Chsy1, Cct3, Tubb2b, Lars1, Tsen2, Tmem168, Pura,
Pik3cg, Ash1l, Tbc1d10c, Zbtb45, Rassf3, Rrbp1, Pcdh18, Gemin2, Ubac2, Scrn2, Wls, Padi6, Dnali1, Rhog, Armh1, Erbb2, Gm9958, Sarm1, Dact2, Ncdn, Zfp444, Cbfa2t3, Ddx19b, Cxcl11, Cfap54,
Tmem237, Ptger4, Rcbtb1, Phf21b, Sod2, Fam90a1b, Usp4, Apool, Chrd, Nxph2, Gdi2, Armc8, Trim34b, Nkiras1, Ano7, Aldh1b1, Ptcd1, Mpdu1, Plk2, Sgcb, Aco2, Bloc1s4, Xpa, Ap5s1, Slc25a11,
Dmd, Dctn3, Smchd1, Zswim2, Pde6a, Taco1, Rhebl1, Rpl14, Ankrd22, Rmp64, Plekhm3, Zmynd19, Cfap36, Arl8a, Wnt5a, Dnajc2, Prkdc, Mims2, Ppm1e, Zp1, Ywhaq, Scn9a, Cthrc1, Atp13a2, Dmac2,
Bin3, Sgk3, Ass1, Cdadc1, Cd74, Ppp1r12c, Trip11, Fbxl7, Minpp1, Etv5, Tmtc2, Hmgb2, Alms1, Nkapd1, Tmem200c, Mapk1ip1l, Or12e1, Ntm, Tmpo, Polr3b, Mdm2, Pacsin2, Mycbp2, Mafk, Lig4,
Epo, Prkcz, Exoc4, Ankrd7, Gak, Rpl24, Podxl2, Clec4a1, Dbr1, Nfe2l1, Arhgef19, Gpn3, Ptpn21, Gm6793, Foxa2, Psap, Sybu, Reg3a, Il6, Ppp1r15b, Ccdc71, Echdc3, Cpxm1, Cplane2, Pdzd2,
Art5, Lrrc41, Htr1b, Dnajc11, Nr1h4, Crip1, Bdkrb1, Net1, Ankrd63, Acap3, Zbtb47, Smarcb1, Clpx, Tufm, Col14a1, Or10d1c, Tnfaip8l3, Or8b56, Eya1, Ndrg2, Cpne8, Zfp729a, Cep295, Kdm1b, B3gnt7,
Zc3hav1, Atp5pd, Afg1l, Taf1a, Dimt1, Slc16a14, Dalrd3, Ube3a, Kctd8, Arglu1, Mageh1, Siglec1, Cpped1, Amd2, Rogdi, Gabre, Sfmbt2, Fgf18, Srsf1, Pthlh, Zfat, Setbp1, Prl3d1, Gtf2h3, Agpat2,
Map3k8, Slc10a7, Zfand3, Tmem63b, Hddc3, Nsun3, Parvg, Ptprcap, Cfap47, Bod1, Mob1b, Xkr5, Unc50, Zfp428, Ttll1, Syf2, Icmt, Cavin1, Apbb3, Or12e14, Dact3, Rps27, Cplx1, Commd5, Axl,
Ikbip, Fam219a, Aspscr1, Rdh14, Ptch1, Hemk1, Klhl4, Pxn, Tlr3, Amt, Shank1, Itgb3, Rbm6, Vps39, Luc7l2, Coa4, Fam43b, Rnf133, Pitx3, Aox2, Acot13, Tacc3, Kcnn2, Bloc1s2, Naa25,
Wdr74, Cyp2w1, Abhd8, Sirt4, Trub2, Polg2, Ap3s1, Zfp267, Ncoa4, Tpm1, Diaph1, Ccs, Cadps, Top1mt, Psmd3, Snap23, Klhl21, Nup133, Ngef, Rtn4rl1, Mamstr, Slc25a28, Lrrc20, Use1, Mroh3,
Lrrc63, Haus5, Nr2f1, Loxhd1, Naaa, Nphp3, Zfp51, Gpr63, Zfp976, Ctse, Huwe1, Pcdhgb6, Ift140, Prl3b1, Mrpl34, Septin10, Plekhh3, Casp4, Dcp1b, Vps36, Mrc2, Crybg1, Ccne1, Smim12, Qdpr,
Nudt9, Coq10a, Fah, Peak1, Or8k24, Galr3, Sephs1, 2810021J22Rik, Ralgapb, Ccar2, Pafah2, Gtpbp4, Mapk6, Ccng1, Hmg20b, Zfp362, Serpinb7, Pnp, Fam193a, Numb, Tedc1, Glud1, Ddx39a, Rinl, Kcnj5,
Terf1, Meiob, Asxl3, Gnat1, Hs3st3b1, Pde4dip, Slc9a5, Arfip1, Caskin1, Ate1, Epc1, Foxo3, Nr1h2, Eme2, Plekha6, Rin2, Fibp, Fbxo30, Plxdc2, Rasal2, Trim21, Zgpat, Rbp3, Prpf31, Ssh3,
Spred1, Ackr4, Dhrs9, Slc12a6, Zfp40, Rtf2, Mblac2, Pak5, Rnaseh2b, Slc12a2, Sumo1, Vstm2l, Bub1, Rpp25l, Exoc3, Gfra3, Slc25a16, Ugt1a6a, Tada2b, 3110001I22Rik, Sar1b, Fam181a, Rsf1, Or8g17, Tmem41b,
Timm44, Ift81, Zcrb1, Tnfrsf17, Mmp25, Rgs10, Ddx50, Med16, Or13a27, Cfap70, Kitl, Rabac1, Lin7a, Dnah7b, Rgr, Tex30, Irf9, Pdxk, Nrg2, Ccdc33, Mkln1, Depdc5, Fmc1, Fbln1, Ankrd44,
Cdc5l, Kctd5, Wdr36, Myo7b, Patj, Srrm1, Dglucy, Rpa1, Card10, Hint1, Rpn2, Zfp512b, Mon1b, Thsd7a, Itga6, Zyg11b, H2-T22, Ugt8a, Ccdc134, Slmap, Hp1bp3, Ppara, Zmym5, Vstm2b, Zfp719,
Trappc1, Zfp953, Cacna1s, Vrtn, Nanos1, Arl11, Mllt6, Ksr2, Clcn1, Chst15, Nphs2, Hhip, Nus1, Tanc2, Nedd9, Angptl4, Egr1, Inca1, Isx, Kif22, Prol1, Fnbp1l, Ikzf4, Rab30, Smtnl1,
Cdh3, Dlec1, Vps37c, Tlk2, Slc25a19, Map3k11, Ccdc85c, Gfi1b, Dna2, Zfp174, Cdc25c, Herc4, Cep44, Aqp2, Cxcr4, Ncbp1, Lats2, Pinx1, Fbxl12, Mllt11, Espn, Tnfrsf1b, H2ac4, Psmg3, Arhgap29,
Fxr2, Ccl6, Or2at4, Ndufb2, Tent5c, Got2, St6galnac5, Rasgef1c, Nudt6, Bcl11b, Nup88, Cntln, Atg10, Gm20715, Niban1, Parp14, Mrpl3, Phf21a, Xkr6, Ipp, Zpbp2

Transcription factor: Prdm1 (PR domain containing 1, with ZNF domain)
